Organism: Homo sapiens
Source: ChEA3 tissue library, breast
Content: genes co-expressed with the factor in samples of this tissue

Co-expressed genes (300):
BTBD7P1, YIPF4, ZNF26, HNRNPA1P54, FAM184B, RP4-569D19.5, CDH6, SHOX, ZNG1C, SAG, RP11-44M6.3, PPARA, USP8, GDPGP1, RBM22P2, FOXP1, RAD54L2, EML6, TMEM192, ZNF397, AC006509.7, GPM6A, RPLP0P2, SCYL3, RNF168,
RP11-229P13.2, TPH1, ALG14, DNASE1, SINHCAFP3, GTF2H5, NR6A1, PLCE1, GPR82, ZNF419, RP11-154D6.2, Z97634.3, RP11-24B13.2, NEGR1, CADPS, SLC24A2, SLC2A4, GEMIN6, PIAS2, CACNA1D, RP5-994D16.11, LMOD3, HSPA4, PCDHGA10, ABHD18,
CA5A, GTF2IP13, ZNF713, ZNF268, ZNF333, WIPF3, CHST12, YAF2, MLLT3, ZNF383, ASB15, FAAP24, EFCAB11, SLC35E3, TRAPPC5, MTO1, NTNG1, FEM1A, RP11-38O23.4, ORAI2, RP11-111M22.2, CNR2, SPATA17, UBE2W, ZDHHC24,
METTL2B, AC073065.3, C5orf63, CERS5, ZNF430, SPATA4, ME2, DNAL1, KLHL34, TTC28, LRRC57, AC156455.2, ZNF414, CACNA1A, CTC-479C5.12, XPNPEP3, WIPF2, DRAXIN, PPIAL4G, ANK3, SLC3A1, UBXN2A, PCBD2, ZNF554, PPM1K,
ZNF793, OPA3, RP11-694O4.1, C5AR2, ZNF891, TEN1-CDK3, RPS6KA5, SCRG1, RP1-296G17.3, RAD51D, NKAP, HYKK, NSRP1, ABHD1, ZNF396, NPFFR1, GRK4, ZNF283, FAM107A, RIPOR2, NEK8, ZNF556, BTBD9, RSPH3, TSLIG1,
SENP7, CCNI2, DACT3, GABPB2, THAP5, TNRC6B, RP11-617J18.1, RP11-345J4.5, NMNAT1, SPATA33, POLR1G, DPPA4, ONECUT3, CRB1, SCLY, IBA57, C17orf75, LYPD4, CDIN1, AP4S1, C2orf92, C12orf43, RP11-356M20.2, GOLM2, BICC1,
NANOG, LYRM7, ZNF546, MORN3, SCAND2P, CTD-2521M24.4, FGF8, ZNF829, TMEM266, FBXO48, ZNF70, THAP6, TYW5, SLC60A2P1, ZNF785, CHST6, FRRS1L, RP11-814E24.1, P2RY11, ZNF674, PHKG1, SNX22, AC004386.4, COA8, OSBPL6,
ZNF500, GTF2IRD2, RP5-928E24.4, CRPPA, LRTOMT, HIF3A, DUSP28, TCEANC2, ZNF766, HINFP, SRGAP1, ZBTB8A, ZNF665, SLC25A34, RP11-953B20.2, KCTD19, SPRYD4, RP11-44F14.1, CD47, C2orf81, RILPL1, PAAF1, MS4A10, TFDP2, MARVELD2,
CPEB1, ZNF566, RRP15, PCDHB1, AP5S1, BRICD5, PAQR8, RP11-339B9.1, MROH7, FBXL18, ANKS1B, SLC25A16, PIPSL, TTPAL, RP11-315D16.2, SCAI, AC013470.8, LYRM4, PDZD7, STRIP2, ZNF506, VTI1BP1, AC008686.1, MED18, MAS1,
TMEM116, ABRAXAS1, SSTR2, RPSAP48, ZNF765, GCNT3, ZBTB25, FGF12, PPP5D1P, LRRC2, RP11-648O15.1, HEMK1, WDR31, PLD5, TSLIG3C, CROCCP3, TRMT9B, RP11-307A17.2, DNAAF4, FAM227A, AC000367.1, MTFMT, ZNF285, CSF2RA, RNF24,
TSPAN10, MORN1, RNF125, IDO2, AICDA, IGHVII-30-43, RRN3P3, AC016712.1, ATP1A4, SLC16A10, LLPH, SDCCAG8, CYP27C1, MPLKIP, NEUROD2, KCNJ15, AP1M1, ZNF714, HMGN5, TMEM236, COL19A1, CRYZL1, ZNF688, DZANK1, PHAX,
SEC14L6, DMAC2L, ZKSCAN3, RAD9A, RP11-255B23.1, ARID3A, PLA2G4C, HYPK, CEBPZOS, CA14, SMIM31, PSPN, APOOL, ZNF677, ISY1, BCAS4, GPR62, ZNF850, FCF1, ZNF611, HAP1, MITD1, DAPK2, CCR4, ZNF562

Transcription factor: ZC3H8 (zinc finger CCCH-type containing 8)
